Organism: Mus musculus
Source: Rat Genome Database disease ontology annotations
Evidence codes: IAGP association of genotype and phenotype; ISO sequence orthology

Genes annotated directly (1):
- Itpr2 (inositol 1,4,5-triphosphate receptor 2): IAGP from MouseDO; ISO from OMIM; ISO from ClinVar PMID:25741868

Disease: isolated anhidrosis with normal sweat glands
An anhidrosis that has material basis in homozygous mutation in the ITPR2 gene on chromosome 12p11.
Identifier: DOID:0060603
Synonyms: ANHD; Dann-Epstein-Sohar syndrome; ITPR2-RELATED CONDITION
Parent terms: is a anhidrosis
